Organism: Mus musculus
Source: miEAA, GO Annotations indirect mature

microRNAs (8):
- mmu-miR-124-3p
- mmu-miR-221-3p
- mmu-miR-26a-5p
- mmu-miR-340-5p
- mmu-miR-342-3p
- mmu-miR-350-3p
- mmu-miR-375-3p
- mmu-miR-377-3p

microRNA set: nuclear aryl hydrocarbon receptor complex (GO:0034753)
